Gene list: glomerulus development
Species: Danio rerio
Database: FishEnrichr library Phenotype GeneRIF
Set type: genes linked to the term through PubMed papers that mention both

Genes (16):
cd2ap, cdc42, tnksb, vhl, brca2, elmo1, apol1, dre-mir-143-1, npnta, rac1a, nphs1, fat1a, usp40, wt1a, wt1b, tnksa
